GO0050660 flavin adenine dinucleotide binding
Mus musculus, miEAA, miRWalk GO mature

microRNAs (15):
mmu-miR-125b-5p mmu-miR-136-5p mmu-miR-146a-5p mmu-miR-149-5p mmu-miR-15a-5p mmu-miR-17-5p mmu-miR-181a-5p mmu-miR-26a-5p mmu-miR-324-3p mmu-miR-362-5p mmu-miR-425-5p mmu-miR-541-5p mmu-miR-758-3p mmu-miR-7b-5p mmu-miR-9-5p
